Organism: Drosophila melanogaster
Source: FlyBase gene groups

Members (3):
- CG14694 (uncharacterized protein)
- CG17036 (uncharacterized protein)
- CG6574 (uncharacterized protein)

Gene group: Slc19 family of vitamin transporters (SLC19)
Identifier: FBgg0000694
Parent terms: subgroup of Transmembrane carrier proteins (SLC)
